Organism: Homo sapiens
Source: GTRD 20.06 (part 7 of 9)
Method: at least one ChIP-seq meta-cluster of the factor in the promoter, -1000 to +100 bp from the transcription start site

Bound genes, continued:
SARS1, LINC03135, MFSD6L, ZNF544, CNR2, MEF2D, MAP3K14, TPPP2, MKKS, PCDH10-DT, SREBF1, NUP50-DT, DCAF13, LINC00472, PLEKHM1P1, EARS2, LACC1, CNTROB, AC073263.2, MEPCE, ATP13A2, ENSG00000224260, WDPCP, CTSB, PURG,
LACTB2-AS1, APOBR, TANC2, ZPBP, AC083900.1, AMH, TAX1BP1, CACNG2, FUT8, PCMT1, FHIP2B, AL592431.2, AK4, ENSG00000261635, SNORA37, CHMP4C, HEATR1, STARD13, UBE2J1, RNU6-369P, ZNF804A, ZNF597, MIR27B, AC135050.5, MIR4802,
AL033379.1, POLA1, FAM167A, UMAD1, RDH13, AL662844.4, SHH, PAQR5, ITGBL1, MRFAP1L2, LANCL1, ADAM33, GRIN2D, CDKL2, SMIM14-DT, MIA2-AS1, CSNK1G3, TRIM4, AC140725.1, MTRFR, CDK4, AF129408.1, MINDY3, ZNF76, AL161937.1,
OTUD5, AP000944.1, ENSG00000276418, CCDC107, LIPA, PRKAA2, ENSG00000283263, PSMB5, HSH2D, UNC80, ENSG00000180071, ENSG00000278077, LRP1, GPER1, FOXP4-AS1, HDGF, P3H1, MN1, RN7SL160P, POLR3F, MESTIT1, AL161668.1, TRAT1, ECI2-DT, ENSG00000279329,
ENSG00000273106, SCML4, ENSG00000279255, ZSWIM3, ANXA11, STYXL2, KRABD1, PDE1C, SUB1, LCA5L, XRCC5, MOAP1, PAXBP1, ENSG00000186184, NOD1, CCN3, LOC101929609, ENSG00000235189, SLC51A, P2RX7, M1AP, ESYT2, REXO5, TOP3A, CYP51A1,
ENSG00000217078, ZNF394, LINC01140, PSMG1, PSMA7, METRNL, USE1, AC090358.1, FTX, PLIN4, COMMD1, PRPF39-DT, STXBP6, EBF1, IL18R1, MIR6760, TXNDC17, NMD3, CD44, DDB2, LRP1B, MAPK1, UBQLNL, ENSG00000224321, ENSG00000273571,
PEA15, RNF34, ACOXL, ITGAM, LOC101927608, MIR6821, ENSG00000236677, AC009961.1, RDM1P5, ENSG00000252284, TES, DNAJC9, DCLK2, GRIN2A, NPY, ENSG00000258665, AGPAT1, PLAU, OAS1, AL365295.1, SEMA4B, CALM3, PPM1E, ZRANB2-DT, JUP,
UBE2D2, ENSG00000279957, ST6GALNAC4, LY86, ZDHHC15, SET, BORCS8, RELCH, AFG3L2, CCDC88A, ZDHHC1P1, CDK5RAP3, AL049536.1, ENSG00000272762, LOC102606466, CCL28, RNF10, IFT81, AP001267.4, HROB, ZNF433, RBM5, MYH14, DDX11-AS1, KDSR,
ZNF839, MTERF4, KRTAP3-1, ZNF718, APBA3, CCDC196, UBXN2B, ZNF75A, SKOR1-AS1, IL7, ENPP3, AC011816.2, HOXA6, LOC105378242, MAP3K7, ENSG00000279262, TRAPPC6B, MIR6813, RUSF1-DT, ENSG00000256035, FTO, UPRT, AL356414.1, WHAMMP4, SNORA14B,
PPARGC1B, ENSG00000281613, ENSG00000261220, ENSG00000237643, NUDT17, IGHVII-78-1, AC011468.5, MIR7-2, NUDT6, C11orf68, GSAP, EHBP1-AS1, ENSG00000220804, VHL, FAM20A, FBH1, MAGEE1, BAD, PHF24, ENSG00000224367, EXOC3L2, LOC124900352, DRD2, ZNF702P, ZNF577,
CCNK, PFDN6, CNR1, SIDT2, KLF14, NEK5, MIR3613, COX18, SCMH1-DT, EFHD2, KANK2, CHCHD6, MED31, COL27A1, KLF4, SVIL-AS1, TMEM30A-DT, EFNB2, GLMP, HSP90AB1, SNRPA, HAUS8, AIM2, TMEM205, RICTOR,
MINDY2-DT, AL139384.2, SLC25A45, ENSG00000238058, TSLIG3B, CCL20, PLEKHG6, ENSG00000276680, ENSG00000241143, DERA, GRB2, AC103702.1, ENSG00000105889, MMP23B, GMFB, ABCC6, BMPR1B, SENP6, RNU6-403P, ENSG00000266202, VPS29, PRKACA, TPRG1, EIF4A1, RNF41,
AC015911.2, GUSBP2, ENSG00000279035, CHMP3, NBPF14, ZBTB7A, CD24, USP39, MS4A5, NRSN2-AS1, AC113398.2, ENSG00000241228, AC007029.1, ENSG00000280215, SRA1, ITPA, MRFAP1L1, JPH2, SERINC2, ENSG00000272721, MBTPS1, SLITRK5, ENSG00000224418, RTEL1-TNFRSF6B, UBE2J2,
SNORD101, LOC124904795, COX6CP7, KEAP1, DNAAF3-AS1, ENSG00000236017, BISPR, AGAP1-IT1, AL513211.1, ENSG00000273784, ENSG00000241990, RSBN1, DNAAF10, ENSG00000267268, DNASE1L3, NUTM2B-AS1, HMGB2, IGFALS, BBS7-DT, GABRR2, RPS11, AC010654.1, AC008280.3, ADRM1, MMAB,
LOC124902629, ENSG00000279205, ZNF503-AS2, PANK1, PRKCQ-AS1, ZNF670-ZNF695, RAB35, MYO10, NKX2-3, CAB39, KATNBL1, PDCD11, TLCD4, MIR196A2, TOP3B, CDS2, MICU3, MIR103A2, PTPRG-AS1, TTI2, PRSS41, LDHA, ZNF823, RPL5P21, TUBA1A,
SOX12, CSKMT, DDX60L, MYCL-AS1, FAM117A, GUSBP5, PHB1, FBXO44, TASOR2, SAMTOR, GSX1, PTMS, MAGI1, GALT, KATNIP, CHRD, AKAP1, NICN1, ENSG00000217825, IRGM, ENSG00000279446, FOLR2, TMEM17, SLC39A6, AC092295.1,
DNPH1, ENSG00000270798, VAMP4, HSPG2, MKLN1-AS, AL162591.2, ENSG00000249773, CHN1, FHL3, CD9, RN7SL434P, MAN2C1, SLC14A1, AC096920.1, CD101, NIPSNAP3B, ENSG00000257433, ETS1, AC023078.1, BCAR3, NOL3, RNU7-60P, CARM1, ENSG00000237021, TSPAN32,
LOC105379327, AKNAD1, LOC105371856, LINC01978, TRIM2, ACSL5, AC009292.2, VGF, GATAD1, PCDH20, RUNDC3A, NBR2, FOLR1, PUF60, STRN, MT-TW, COX16, ZNF395, CD59, ENSG00000266933, SKIL, SYPL1, ALDH3B2, ENSG00000228288, ENSG00000266904,
BCO2, CACNA2D2, S100PBP, EXOC4, OTUD7B, ONECUT1, SMPD2, LOC124900469, SCARA5, ENSG00000267717, TNNC1, WIPF1, ADAMTS10, ARSD, LRRFIP2, CXXC5, H4C13, ZNF816, FAAP100, AC011374.2, AC079790.1, MIR7849, CHD1, UCHL1, AP000777.1,
CEP55, AC078909.1, LDLRAP1, MARCHF2, PLK2, HNRNPK, RUFY3, AL021878.2, KCNS2, FAM91A1, NOM1, AP3D1, FOXA2, ARFGEF1-DT, ANKRD10, HGD, ZNF721, IGKV1D-42, ZNF136, PIGH, POLE2, ENSG00000257723, COMMD9, LINC02947, BARD1,
IGLV8-61, MPV17, MLC1, ENSG00000182257, CLPS, ENSG00000260828, NR2C2, AL162595.2, CIMAP1D, RPL21P7, MT-ND1, AC078846.1, IRAK4, YIPF2, RPL23P6, SNU13, ENSG00000234571, DHX33, ENSG00000258411, ENSG00000230530, ENSG00000235438, MC5R, NCSTN, ENSG00000232460, ATP1A1,
N4BP2L2, CCDC192, AC244090.3, TMEM63A, ZSCAN29, VWA8, MEF2C-AS1, SEMA4G, SRRD, ZDHHC23, ENSG00000255073, ENSG00000279431, AARS2, AC005837.4, TOX-DT, ENSG00000260156, APOC1, TAF1, PRKCG, LAMTOR5-AS1, SLC35B4, RETNLB, LINC03040, ZYG11B, ADGRA3,
ENSG00000132204, SLCO4A1-AS1, RPL7L1, GTF2H3, TSPYL4, SREBF2, GALNT18, LOC101926907, AL138831.2, ZC3H10, ENSG00000278708, KIRREL2, LINC00173, BICDL1, PPP1R12A-AS1, AKAP5, FAM221A, NPC2, RPLP2, GTF2A1, PTCD3, HRH1, RN7SL275P, ENSG00000243620, ZNF572,
ENSG00000279322, ST20-MTHFS, ELF1, PTTG1, MCM9, ENSG00000283515, PAK2, AP001267.1, AC007405.3, CTNND1, ENSG00000249116, AC136475.7, ENSG00000260018, ENSG00000226747, CD74, ORC2, ACTG1, LINC02613, AC092675.1, SAMD15, POMP, GMIP, ZNF630, ENSG00000223734, ENSG00000217746,
TCF4, SERPINA10, ENSG00000259273, SENP8, RAB7B, HHLA2, CHST11, CDK1, AC106795.3, ARL2, BICRA-AS2, ENSG00000261717, WDR35-DT, CDHR3, GNB1L, RNF220, LRRC8E, SCUBE2, ARHGEF18, CTNS, LOC101929408, ENPP4, ENSG00000267146, NFKB1, ENSG00000130703,
AP000911.1, AC004908.2, BBOX1, ENSG00000253266, LRRC14, RPUSD4, LETMD1, AC064805.1, KCNJ10, RBM22, ZC3H15, MIR3180-5, AL512380.2, AL158817.1, SNRPE, MCEMP1, MIR5194, AL139286.2, APOA2, UNC13B, CLP1, TMEM216, SNORA16B, PEPD, TEX261,
RAB6A, CCHCR1, RAMACL, DCAF16, NEUROG2-AS1, RNF167, CFAP99, KRTAP9-1, NAT9, MIGA1, NUP54, PGAM1P5, DUS1L, AC087501.3, NDST1, FOXL2NB, DUSP5, DCSTAMP, SRP14-DT, ENSG00000225138, DYRK3, ADAM15, NCBP1, CENPI, ZNF615,
IKZF3, ATAD3B, LY96, PDXK, APOBEC3G, ISOC2, TXNL4A, SH3GL1, KIF15, APC, ZNF260, SYCN, AL008729.2, DSEL-AS1, EXOSC8, ENSG00000259925, SNORA24B, KRT7, LCT-AS1, NDUFA9, DCP1A, PHTF1, BLTP3B-DT, RNU6-253P, ENSG00000267629,
STEAP2-AS1, MTG1, AC004702.1, APOA5, MSANTD4, RDH10, CCT6P1, ENSG00000230731, SNX20, TRIM54, ENSG00000261884, AHSP, LARGE2, ENSG00000253477, NELFE, MYLK3, TEKT4, CCN1, ENSG00000254692, SLC2A8, TRPA1, RAB3GAP2, LINC01029, CEACAM4, HCN1,
MTF2, ITPR2, CLEC2D, MIR4632, AC034238.2, TBC1D30, ENSG00000230227, RASL10A, TSPAN9, USP50, PLCE1, AQP8, ENSG00000277324, SNX27, SLC1A7, SYDE2, MIR1302-3, RGS6, PDHX, GDNF, SLC35B3, BRAP, ENSG00000269590, ZFAND4, EEF1B2,
AC011978.2, IGLV1-47, TENT4A, ENSG00000242736, SYAP1, JAKMIP1, MANEALP1, E2F3, CRTC2, CBX1, STARD5, KIN, POLR2J3-UPK3BL2, KRTAP5-5, NTN1, ENSG00000274823, SYNE2, SNORA25, ELOVL5, MPIG6B, LYZ, RALYL, EHBP1, FNTB, RNU1-76P,
LOC101928417, NANOS3, FAM120AOS, NDUFA7, ZNHIT2, SFTPC, PRMT8, MGLL, AC020978.5, RBM44, TRUB1, LRRC52, MTND5P11, SIRT6, ENSG00000267432, FRG1, RAB3C, THOP1, DLL3, PLEK, MS4A6E, ENSG00000270729, TMTC1, RAP1B, ZNHIT6,
AP001107.6, IKBKE, ENSG00000235420, SEMA3A, ITM2C, MIR6124, ZDHHC7, RN7SL757P, MIR4757, MED15P9, ENSG00000232118, ZNF850-DT, PLEC, FCSK, LINC02104, SCN3A, MS4A8, PTPRM, CCDC33-AS1, TRMT44, ANKRA2, SRP14P4, OGFOD3, PPP1R36, VBP1,
SLC22A17, ATF3, AL163953.1, ENSG00000171570, USP6NL-AS1, RNU4-75P, MAGEH1, HACD3, LOC105369885, CYP3A7, COA4, HLA-DPA1, AC010205.1, PTP4A2, COG8, ENSG00000257800, OGFOD1, ENSG00000227398, ZFP3, NT5E, CD99, ENSG00000248925, SYNM, DNAI4, RABIF,
ENSG00000253172, OSBPL11, SIGLEC9, PTPN4, AL049840.4, SART1, ENSG00000276528, TMEM147, STX18-AS1, PSMD13, A1BG, ESD, IGHVII-60-1, PPP2R5CP, AC133065.1, LCN2, LMNTD2-AS1, ENSG00000228236, CRACR2B, H2AC8, NFKBIL1, ENSG00000279601, ENSG00000205018, POLE, RASEF,
TMEM217, SSC4D, ROMO1, MEIS1, MEMO1P4, SIM2, NDUFS1, LINC00665, ASIC1, RELA, ENSG00000254762, FBXO48, MBNL2, ITGAV, COL28A1, CXADR, GBE1, AC100788.1, AC007610.2, MPO, DLGAP5, AAR2, RNA5SP304, SGO2, WSB2,
ENSG00000283189, DLL4, IL20, RTL3, RAB1B, GSTA4, GUSBP1, UQCRQ, MIR4435-2HG, ZBTB5, ENSG00000264435, GNPDA1, CUX1, DESI2, ZIC5, RPL7AP83, DAB2IP, PDK2, SGCB, ENSG00000220412, PRELID1, TUBGCP3, MIR99AHG, ENSG00000236030, ASB13,
AC091962.1, AC009126.1, AL022157.1, ZNF688, SWAP70, CERS2, RORB, KCNK2, PI3, SERPINF2, SH3PXD2A, PUDP, MED11, GRK1, CDKN2D, MUC12, CLTCL1, ENSG00000266959, SERHL2, PIK3R5-DT, IGLV11-55, CAPN1-AS1, TMPRSS3, ENSG00000267570, NSD1,
PKN3, LINC00567, OR10Y1P, TMLHE, TAF4B, RGS14, TTC3, RRAGD, GUCD1, AASDH, PHC2, B3GAT3, AC074032.1, AADACP1, C18orf32, AL731577.2, MIR202HG, SDHA, UNC5A, CXCL5, CBX3P2, PGAP1, ENSG00000272822, ENTREP2, LMAN2L,
FARSA-AS1, AP001160.2, MFAP5, ENSG00000279746, FUS, NSD3, ENSG00000267581, CLIC2, ARFIP1, ENSG00000238221, IFIT2, LY6H, AP000892.1, WNT10A, AGTRAP, MT-TQ, ZNF263, SLC25A32, KRTAP4-9, C6orf120, IGF2R, NFE2L3, AL450344.3, AC087280.2, ENSG00000255517,
ENSG00000224157, BAZ1B, ELMOD1, ENSG00000237609, ZNF644, ENSG00000234036, MKRN1, CYP24A1, BACE1, CLEC5A, KIAA0319, ENSG00000231099, AFF1, ARHGAP30, MEFV, MIR4487, KIF14, RNU6-67P, ANKRD28, MAP3K3, PPM1F, AC025262.1, DUX4L18, LOC107985020, AC005909.1,
BAG4, USPL1, MTPAP, NDUFS4, RBP1, ACAP3, PRSS30P, ENKD1, PARD3, CDIPT, ZBTB43, ENSG00000244036, ENSG00000145979, SGCD, CCR1, ERP27, UTP6, APOH, MTR, GPR84, MT-TH, PPP5D1P, PSPH, ENSG00000250602, ATP8A1,
RNU6ATAC32P, ENSG00000280607, PPP1R18, SPECC1-DT, ESM1, RNU1-2, LRRC2-AS1, HDHD5-AS1, EDC4, DNHD1, B4GAT1, PJVK, CCNL1, VCF1, CA5A, AC005288.1, AL590787.1, HTATIP2, TLR1, TGFBRAP1, ENSG00000278144, NUMBL, HTR1B, ACY1, NIPSNAP2,
MAEA, KCTD19, AL035425.2, TOPORS, FIBCD1, ENSG00000250600, PDXP-DT, SLC2A1, NSD2, CDH4, LPCAT3, PLAGL1, ENSG00000259641, LINC00216, SLC5A10, CDC45, ENSG00000234142, ENSG00000273137, AC097724.1, NPY2R, TENT5C-DT, NKX3-1, ENSG00000251196, ATF2, RPSAP31,
PPP3R1, RNF26, C20orf96, ENSG00000254427, ENSG00000279533, TNFRSF13C, OTUD7A, STXBP5, EMCN, KBTBD6-DT, SPIN1, AC027808.2, AC107294.1, AL121929.2, AC022511.1, DIMT1P1, RNU6-1187P, AKIRIN1, AL139246.4, C16orf96, EPS8, CLIP1, BRD7P2, CSF2RBP1, SCARF1,
HOXB-AS3, ZNF304, MBNL1, ENSG00000261691, KLK6, NUP58, LOC105371956, KIF3A, MLKL, SZRD1, UBE2A, ENSG00000225407, LINC01979, RNU7-127P, KIF11, LINC02015, NPPA-AS1, SCDAL, NEIL3, IGLVI-70, ZNF594-DT, S100A9, RN7SKP175, C6orf52, THUMPD1,
FOXP1, ENSG00000230322, CHAF1A, GIMAP8, XNDC1N, LINC01523, GNB1-DT, C1orf174, ENSG00000224671, AL139246.1, SAT1-DT, BTBD6, TCOF1, ENSG00000231933, ENSG00000279753, SLC22A20P, ENSG00000251455, ARG2, DDX1, RPL35, ZNF582-DT, SPEF2, WDR5, AC137630.3, ARHGEF12,
AC011726.3, ENSG00000234709, ZNF653, PREX1, RPS6, ABTB2, ENSG00000236409, ENSG00000277599, ATG4D, PARN, TTC14-DT, ZNF596, NABP1, ABCC4, HMCN1, FABP12, AP3B2, INTS8, ERGIC3, WASF3, ARMH3, TRBV5-1, UBXN10, KIAA1217, AL157392.5,
ZFAND3, VPS9D1-AS1, ZNF230, AL158071.4, ENSG00000270330, ACO1, SRCAP-AS1, LINC01679, CCDC57, AC026765.2, CASP7, CHRDL2, MICB, GAA, HSPA5-DT, NR1H2, HMGN3, BATF, MIR4697HG, ENSG00000273257, SCAMP1, HELZ, CEP350, MYC, LINC00960,
WIPI1, ARHGAP44, SEC61A1, TGFB1I1, RPS28, AC017002.1, FZD10-AS1, CH25H, AC005746.2, GRPEL1, VIRMA, ZNF230-DT, RPS6KA2-IT1, SOCS2-AS1, FOS, CD151, ENSG00000267552, TUBA4A, TMEM121B, TBL1XR1, FRMD6-AS1, ALDOA, MCUB, TLCD2, USP44,
NEDD4L, AL359182.1, LINC00687, MZT2A, GID4, ENSG00000227014, TMEM200B, SOX14, ENSG00000259687, TXNRD1, RIN1, ENSG00000267778, MINK1, ADCY3, AC015819.2, LUC7L, UHRF1, ENSG00000230337, FMN2, PIK3CA, NDUFC1, PTBP2, TMX4, PDCD5, BRPF3,
ATP10D, PCGF5, MTUS1, ENSG00000265574, ENSG00000231703, KDM4B, MREG, SNX21, CHCHD3, TMEM168, NAPB, BX323046.1, AP005899.1, SERINC4, TGM5, RNVU1-2A, ENSG00000186301, CCDC102A, P2RY10, LRRC36, AC018358.1, CNTN4, ENSG00000260173, ENSG00000237499, AL359711.2,
ZNF451, ENSG00000282413, FOLR3, ENSG00000250385, HDIP1, LINC02831, ENSG00000171714, AL121790.2, NEMP1, HRGP1, MRPL42P6, CECR3, DHODH, LOC124900333, B3GNT8, DCXR-DT, ACAD9, ZC3HAV1, EIF1AY, ENSG00000231102, AJ003147.1, ZNF439, MEGF10, SLC60A2P1, UBL7,
TMEM214, SUSD4, IFNGR1, LINC00853, MAPK9, DKK1, TAF1A, ENSG00000257135, ENSG00000263917, ENSG00000197182, HIBADH, SMIM1, VAMP1, ENSG00000235280, CTBP1, HINFP, RCC1L, FLT1, MARK1, FMO5, LOC101929536, CPSF7, THRB, IL19, AC015795.1,
ZNF699, ACP5, IRAK1BP1, PLBD1, GLMN, PHC1, LRP2, DDR2, WRAP53, PRR3, JAM3, COX6B1, GCATP1, MST1R, MED18, FBXO7, AC008735.2, HERPUD2, ENSG00000249650, XPOTP1, ENSG00000274798, LOC730338, GPBP1L1, MIR6080, IL11,
LOC124904411, UCK1, SULT1B1, CD164L2, ENSG00000280187, INO80E, CX3CR1, PTGER1, GET1, ARPC4, RNU1-39P, FRA10AC1, SLC22A4, ENSG00000174680, RPL7P25, TRIM34, RBM28, EXOC3L4, LYRM9, ENSG00000249776, ZNF256, DAD1, PDE9A, VCPKMT, AC019254.2,
ERI3, GTF2E1, SAP130, LINC01483, MOCS2, CORO6, ENSG00000271680, ZNF781, PPIG, ENSG00000231544, EPHB1, PRICKLE4, GON4L, EPB41L5, EMSY, LINC03099, AC079598.1, Z98752.4, ENSG00000274605, PIBF1, DDOST, MIR3665, MRPL2, RN7SL299P, BTN2A3P,
BASP1, MIR5091, ADI1, RAET1E-AS1, DPH5, MIR5195, ENSG00000225969, MAPT-IT1, RND2, FZD6, AP005137.2, MAP10, RPS11P4, ENSG00000279450, ENSG00000279752, AC092807.2, WDR26, GML, RN7SKP168, AL391262.1, LINC01569, ENSG00000137843, EIF4EBP2, AC078850.2, NARF,
CTPS2, ENSG00000260565, PRKCE, FZD4-DT, ENSG00000233396, GLB1L, HTT, ENSG00000196096, ENSG00000176882, GGPS1, IQCC, ARRDC3, AC093620.1, RTL8C, MMADHC-DT, ENSG00000151327, RAB1A, SDC1, PDE6B, NAPRT, LOC124900414, ZNF239, TUSC1, MGC16275, FRMD5,
ZNF20, ITGB3BP, AC093591.2, C1orf74, CRYGS, HOXD3, AC018521.2, MIR4435-1, CETN3-AS1, ACOX3, PMS2, UBE2V2, ABCA7, AL137796.1, NOP16, FLJ30679, ENSG00000253552, ENSG00000253940, BASP1-AS1, ENSG00000223791, SMG1P3, GPR176-DT, GTF2H4, ENSG00000235013, GTF3C3,
EIF2AK3-DT, TREM1, XPNPEP1, MYRFL, HS3ST1, DUSP18, STUM, ZNF324, OSBPL5, ACAT1, ENSG00000278334, PNPO, KHDRBS3, ENSG00000279356, DDX41, MIR31HG, TTYH1, LINC01089, ZBTB34, TRAF3, DDX23, AC127521.1, USP47, TSSK6, FAM181B,
AGPAT4, AC005280.1, C12orf56, G6PD, METTL16, LOC100631243, ENSG00000167807, ENSG00000227776, ENSG00000258777, DIDO1, AL078605.1, USP34-DT, C19orf53, SCAT2, ZNF654, LINC00316, ENSG00000279840, VCAM1, ENSG00000251161, SMARCB1, CRTAP, SPATA41, KLRF2, HINT2, ENSG00000235121,
FKBP1A, PPIF, ZNF705A, VEGFB, RPN1, FGF9, SARAF, VSIG1, ENSG00000259867, LINC01347, GSTA1, MATN1-AS1, PRICKLE3, REV1, NBPF25P, NFAT5, AGTPBP1, DCTN5, ENSG00000249249, AL109741.3, CYP27B1, CRYAB, NARS2, AL136172.1, GPR157,
ENSG00000226954, RINT1, TMPPE, MSS51, LINC01990, LY6S-AS1, CD300LB, PDE7A, PLBD2, LIF-AS1, TBCK, CACNB1, PPP1R13B-DT, RN7SL444P, AC005632.3, SNHG5, SLC40A1, KPTN, AC104506.1, SLC44A3-AS1, MS4A15, COL5A3, CHD8, GLB1, NUDT19,
PDLIM5, TRIO, ALG1L10P, BTBD10P1, ENSG00000224467, ZNF83, BCLAF1, SMG8, ATP13A1, ATF6B, CHRNA3, FRAS1, MRPL47, ADAMTS3, PSMG4, DAG1, COA3, LRRC2, CAPNS1, PEX6, HOOK1, RGS12, MIR4733, YWHAG, RWDD3,
DGCR10, ASL, MBD2, AC106886.3, LAMC3, LOC101927825, AP002856.3, ABCD2, DDX39B-AS1, ANKRD11, ENSG00000282278, ENSG00000223478, SMG7, LRCH3, GIMAP2, UBE2L3, ENSG00000244490, MGAT4A, AC008703.1, RGS19, HLTF-AS1, HACD1, AVPR1B, LOC105372705, ARRDC1,
ZNF879, ENSG00000232104, CMPK1, TRAPPC6A, SCARNA2, FUT6, GRK5-AS1, AC025810.1, SLC25A16, CGGBP1, ENSG00000274322, SLC9A2, AL354813.1, XK, HSPA5, ZNF273, G2E3, PPL, CNOT6, CFAP52, ADGRG1, ASCC3, RABEP1, LOC100507053, DUS4L,
BSG, IGHD5-24, SPRYD3, TBXA2R, RNU6-89P, DNMBP, RPS15AP23, TKTL1, NEK8, MMP16, TMED3, KIRREL1, ENSG00000274154, TIGD2, CHRNG, RPL8, FBXO9, MYOM2, ENSG00000225914, ENSG00000243802, SPON2, GATD1, ENSG00000272524, LMF2, AAGAB,
SIRPB1, KRR1, SPTSSB, QKI, PHKG1, AC011511.3, ENSG00000267059, PIAS1, MRPS25, DNAJB1, AIF1, NAT10, ENSG00000163602, CASC18, SMUG1, ENSG00000226212, AL512604.3, ENSG00000239207, MUSK, KDM4C, NMUR1, LINC01215, SERTAD4, RHNO1, AL392086.1,
LINC02898, ANKRD35, NXT1, WDR4, GINM1, IRX4, LNX2, SEMA4F, DLGAP1, ENSG00000255327, AC024267.6, EBAG9P1, ENSG00000237517, C1GALT1C1L, AC005972.1, HLA-DRB1, SH3RF3, ENSG00000225975, IRF2, ATP6V1G2, ENSG00000218027, AC018521.3, RPL21P42, SLC22A9, ZNF7,
APPBP2, SLC25A25, LOC124900430, ACAA1, PTPN14, ENSG00000227141, KIF12, LINC02722, RPL6, ENSG00000229931, TRIM32, EEF1A1P24, ZFP1, TMEM9, SPTBN4, AC017104.3, LOC105379109, PSMD3, TCP11L1, CCDC82, SNORD2, GVQW3, RRAS2, NDUFV1-DT, MRPL17,
AC009951.5, IL18, TNFSF13, AC078777.1, CKAP5, ST7-OT4, RNU4-59P, ENSG00000253810, RRBP1, AL080276.2, RNF175, MAP1S, RPL23AP8, REEP4, AC021422.1, SMIM26, RPGRIP1, GAR1-DT, AC025580.3, PTGR3, AC093585.1, RBP7, CYP20A1, RN7SKP9, HIGD2B,
KANK4, KRT18, GPRIN2, DCTN1, DBF4, LACTB2, FAM81A, MIR6126, INSM1, CRELD2, SPACA9, NAA35, MIR3913-1, PRPF39, AC087612.1, TBCB, SAMD12, ANKRD1, ENSG00000273217, RGL4, NCOA3, CTIF, ZNF610, EFNA1, FOXD2-AS1,
MTMR11, GHET1, AL356859.1, GGACT, NR2F1-AS1, BTN3A1, C1orf116, NUP153, BSX, ENSG00000272104, RNVU1-15, CLUL1, CDSN, MIR9-1HG, HTD2, STMN3, C11orf71, PTCRA, ENSG00000261553, AC008438.2, PLEKHB2, ZNF286B, MTFR1, 5S_rRNA, ENSG00000278498,
ALKBH2, SSUH2, AC011369.1, RPS18, TNC, ENSG00000239445, KMT2A, AC004543.1, SIRT5, OSGIN1, ZNF296, RPS21P5, ENSG00000244300, AXDND1, AL354919.2, SOCS1, C3orf52, RBM11, ING2, SATB2, SCIRT, ROSSALIND, CLDN22, SPATA2, KCNJ5-AS1,
SELENBP1, TESC, NBEAL1, SERP1, TMEM87A, AP000757.2, ENSG00000253395, HCN2, GNL3L, PLEKHA3, C4orf36, ENSG00000267986, SNORD93, DENND2C, PACS2, NOP9, ENSG00000214439, PMVK, ENSG00000279859, PPP4C, INSL6, HECW1, BCDIN3D, BPIFB4, IDH3B,
ZNF571-AS1, ADH6, SEC1P, TGM7, ADO, CD300A, DDX19B, RNU6-1047P, SMIM30, ZNF112, RITA1, AC026316.2, ENSG00000234026, LYPD6B, AC008731.1, RN7SL685P, CPSF1, LINC02226, USF1, EMC1-AS1, RNU6-1208P, LOC124900193, FLVCR2, NUDCD3, PCED1B,
DPY19L1, MSX2, ZNF562, GRK3, ANKRD53, CD101-AS1, ENOX1, SEC14L1, ENSG00000277188, MAOA, BST2, KBTBD6, ENSG00000256717, ENSG00000272081, ENSG00000248184, PGAP6, ADIPOR1, CMBL, GCSH, PKDCC, SRPRB, USP27X-DT, AC017104.1, ZNF569, ZNF397,
PPARG, RNU7-96P, RPS10P3, ENSG00000260219, LINC01431, DYNC1I2, AC087521.3, SNORD59A, GNRHR2, POLR2F-AS1, PKD1-AS1, LYRM7, ZFHX4, DERL1, MCRIP1, SND1, ZNF35, RNU7-7P, IMPDH1, ENTPD7, AC008115.1, SEPTIN7-DT, ENSG00000253111, TP73, ENSG00000259450,
EPB41L4B, MRPL24, AC103724.3, TMEM107, OXCT2P1, ENSG00000254727, AC005332.4, DNAH2, MCM8-AS1, ZCCHC12, AC012181.2, RNF170, HSPA2, ENSG00000256950, CLCN5, STXBP4, CHADL, EMG1, U2AF1, CD96, ATF1, ENSG00000237590, HOXA4, RN7SL555P, IQCH-AS1,
AC005740.4, EPS8L2, ACTN1, POLR1G, ZNF627, CCDC88C, RBM14, PAX6, SFXN1, LRCH1, GPR132, ENSG00000232212, RUVBL1, SECISBP2, RAD50, YPEL3, WDR44, ECHDC2, GKAP1, MIS18BP1, FHL1, RPL32P20, ENSG00000233133, RHOF, SNAP29,
AC093865.1, MAB21L4, ENSG00000254842, IL6ST-DT, ENSG00000247324, RBM6, ENSG00000270255, LILRB2, ZBTB16, MIR4285, HSPB3, KIF27, AC027031.2, CARMIL2, AC113331.1, PEX12, RAB40B, AP000697.1, ENSG00000258380, ENSG00000260714, FBXO3, VGLL2, DAB1, KRTDAP, WFDC5,
SLC27A6, DHX40, NFKBID, ENSG00000278977, SIGLEC17P, AL158835.2, WWOX, AL138760.1, ATOX1, TLR4, ENSG00000267147, WDR12, BSPRY, SHROOM3, SLC35F3, ENSG00000266969, PLEKHA8P1, ETV5, JDP2, RRM2B, AC006058.3, TNRC6A, BCL7A, ENSG00000254829, UNC5D,
ENSG00000251680, TUFM, PPP1R27, PEBP1, MIR6757, DNAJC17, KCNJ2, SELENOK, SECTM1, ILRUN, ENSG00000274717, RFC3, ATOH8, DCAF8, EPN2, ENSG00000278993, ENSG00000272086, ENSG00000232342, BECN1, MED20, STYXL1, ZNF14, LNP1, LMAN1L, ASTILCS,
MCTP2, ENSG00000277973, ENSG00000231585, BLOC1S6, NCOA1, PI16, ATG7, PAX1, SLC27A4, SRSF7, SORD, CLHC1, SLC25A51, ENSG00000224311, IFIT5, SLC37A1, TTC39C, DFFB, ENSG00000280087, TP53I11, CDK5RAP1, SESN1, SCLY, PPP1R13B, ENSG00000263963,
AC087623.2, CAVIN2, ZDHHC8, AC093904.4, UBN1, LOC124903037, ZC3H6, PRTG, MIR193B, SESN2, IGDCC4, ZCCHC10, SP5, RAN, USP10, MED30, PAFAH1B3, WLS, ADCY7, LINC01307, ADGRG3, RCE1, ENSG00000100101, PEAK3, MRPS30-DT,
LINC01145, AL121906.1, DORIP1, SH3PXD2A-AS1, ZSWIM2, MIR4522, ADARB2-AS1, PSMB3, LOC100130801, CCDC90B, CNGB1, FOXC2, AC111182.1, TBX3, MPP1, ENSG00000235369, TCF15, RASGRF1, JAZF1, CR936218.1, ADCK1, OPLAH, ENSG00000224616, ATF7IP2, GNA12,
ENSG00000250929, CEP97, LINC03021, PRRT3-AS1, SHLD2, GDPD5, ENSG00000279344, DHPS, MIR548AW, SLC26A5, UBL5, ABHD2, WDFY3-AS2, SLC25A42, PRMT1, LCAT, RN7SL38P, IL1RN, C10orf95-AS1, LOC105371430, ELOVL7, RP9P, TIMM23B, NGDN, PI4K2A,
LINC02851, OLR1, ARIH2OS, TSSC2, ENSG00000268849, GRK5, CENPV, TRMT112, MKRN3, GPN2, EOLA1-DT, AP4B1, RNF180, FBXO25, AC115618.1, ENSG00000236420, NSMAF, AC011466.1, STMN1, ENSG00000255136, AC016738.1, ENSG00000278773, SNRPD2, DCUN1D2, ATP5MK,
ULK4, DTL, ATP6V1A, PDGFA, RILP, ENSG00000237298, MAP3K20, ENSG00000226025, NADSYN1, IFRD2, MRPS24, GLTC1, TRPV3, ENSG00000273184, MGST1, ENSG00000259461, KICS2, LOC101928295, ENSG00000256861, EIF3A, PHF6, LINC01128, CXorf38, HAUS3, MPC1,
ALG5, MAP6D1, AC026471.1, ENSG00000283411, AC139149.1, ERMP1, NPAT, SAMD14, ENSG00000246323, TRIM71, SCAPER, TPRN, FBXO42, ENSG00000237525, POU2F1, UQCRB-AS1, NOAZFP, IAH1, PGM5P2, BNIP3P39, MIR2113HG, RNU2-52P, B9D2, RNU6-638P, YAE1-DT,
COQ9, TCF19, ENGASE, AC019257.2, RPL9P17, GSTO2, FOXP4, AL356489.1, FANCB, VWA3B, LRRN4, HERC5, ANKRD27, DYNC2I2, CLCF1, AC010735.2, AC231533.1, PAF1, PIWIL4, MMP11, MIR4706, IGLV6-57, LINC01511, ENSG00000237580, ENSG00000224680,
AC002310.2, GSDMB, COXFA4L2, ENSG00000228620, AC098614.1, GIMAP6, LINC01409, Z99572.1, LINC01711, UQCRH, AL390816.1, ENSG00000267799, ZNF791, PTCD1, TRMT10C, RHBDD3, SERAC1, CDX2, CADM1, ENSG00000218018, RXRB, RABEP2, SLC19A2, AC012055.1, FAM239A,
APBA1, LINC00885, P3H2-AS1, RNA5SP175, ENSG00000260005, FGF17, PCGF2, RPS26, IDUA, PINX1, RNU6-1306P, CHST14, MOK, MIR135B, GCNA, ICAM1, DDX18, HOXD12, PRMT2, FBLN7, AP000786.1, ENSG00000253852, ENSG00000112541, ZBTB22, AL022315.1,
RNA5SP478, SYNGR2, CCNF, LINC02274, ENSG00000270177, ENSG00000186369, SSBP1, ENSG00000275559, KLHL26, SPMAP2L, MAPK13, AC008543.5, HS3ST3A1, EOGT, DEPP1, SPRYD7, FOXA3, NECAB2, ENSG00000272523, SLC18B1, RBM27-POU4F3, HYAL1, HAUS2, LAPTM5, BOLA3-DT,
AL031710.2, TMCO6, ENSG00000180385, LRRN1, CCDC47, RERG, ENSG00000229693, SAP18, GPR63, ENSG00000270775, VARS1, AP003064.2, MRPL42, ENSG00000271022, SLC7A2, ENSG00000268750, ZC3H7A, ENSG00000283580, MED13L, OTUB2, IGLV4-60, HYPK, GNL1, ENSG00000230024, IL6R,
CLDN2, RNU5B-4P, PWWP3A, AL136361.1, DNLZ, AACS, AC009093.2, AC108142.1, COPA, ZNF143, ERF, THAP2, LMBRD1, CIDEB, ENSG00000258829, IL40, AC073896.4, MMP9, ENSG00000258384, ENSG00000271220, AC022182.2, TNKS2-DT, AHSA1, LCA5, KIAA0232,
ENSG00000244255, AC068643.1, TMEFF1, DNAAF8, DMTF1-AS1, ENSG00000279009, TUBB3, AL691432.2, LINC01281, ENSG00000256594, KCTD7, GATB, AL390294.1, LOC124905349, WASHC2C, DLGAP3, DTD2, SOX8, POU3F2, ENSG00000243494, ENSG00000253712, RNPC3, NEURL1B, ENSG00000259130, LUARIS,
CNTN2, DPF1, CSPG4, PRR5L, LOC100419503, DRG1, MIR3155A, CRIPTO, SMOC1, MALRD1, MIR6747, C1orf94, IRF2BPL, SELL, ENSG00000231793, MT-ND3, APOB, TOMM7, SYCP2L, MIR23A, PSMB8-AS1, LONP2, CCDC13, AC023790.2, RHOQ,
GPC1, AL583803.1, AC114401.1, EHMT2, IGDCC3, ACADVL, NDRG1, RNA5SP298, MIR4432HG, LINS1, LOC100287148, WEE2P1, NDUFB10, MRPL55, MALAT1, TMC5, AL592402.1, RBM18, H3-3B, SCRT1, FERMT3, EEA1, S1PR5, ENSG00000267360, USP46,
GP9, ENSG00000283245, ZSCAN16-AS1, ENSG00000243016, MSMP, TWF1, DHH, EXOC1L, HDAC1, FAM157A, CHST2, CD6, LINC01506, LDB2, MIR4257, MCC, ZHX1, RASAL2-AS1, TOE1, PPP1CC, LINC00463, ENSG00000255300, CENPF, ATG13, GFOD2,
AC144836.1, CENPO, MIR3928, SYCE1L, CD2BP2, FSTL1, STX8, MIR548M, RNU11-2P, TLL2, RALGAPB, LINC02112, TMEM161B-DT, SKIC2, UTP4, MEIG1, STK35, LILRB1, AZIN2, TEN1-CDK3, ENSG00000224933, SSBP2, LOC105374593, NT5DC1, TRBV11-3,
GALNT16, MRPL44, LARP4, RNF103, RNU5E-6P, LINC01787, GP1BB, CD68, SPMIP3, ENSG00000257488, FUNDC2, PPP2R2B-IT1, AC008655.2, NF1, AC002091.1, TACC2, REST, ANAPC4, KCNJ6, ENSG00000254610, CCT3, AC010319.3, MIR6133, PARAIL, ENSG00000249956,
TTC33, TMEM192, LOC102723701, USP28, CCZ1B, NOSIP, ZNF555, MSI1, TGM2, SPECC1, FLG-AS1, ENSG00000255471, RMND5B, MANBA, SMCO2, RAB13, SUGP1, AC025265.2, RING1, PLD6, DPH6-DT, GTF3C1, EMC8, AL356019.1, FAM222B,
ENSG00000218226, CDCA7, SNORD48, SINHCAF, GGCX, CPQ, PRDM1, DDX39A, AC092354.1, AKIP1, ADAD2-AS1, NDUFA2, TCHP, CYB5D1, ENSG00000269476, PAPLN, UPP1, CFH, PXN-AS1, ENSG00000277465, PSENEN, APOM, ANKRD20A11P, HPS6, SLC12A4

Factor: TCF12 (transcription factor 12)
